Organism: Homo sapiens
Source: Gene Ontology annotations
Aspect: biological process
Evidence codes: IMP mutant phenotype; ISS sequence or structural similarity

Genes annotated directly (2):
- CXADR (CXADR cell adhesion molecule): involved in, ISS
- SCN5A (sodium voltage-gated channel alpha subunit 5): involved in, IMP PMID:10471492

Further genes annotated to more specific terms (9):
- CACNA1G (calcium voltage-gated channel subunit alpha1 G)
- GJA5 (gap junction protein alpha 5)
- SCN10A (sodium voltage-gated channel alpha subunit 10)
- CACNA1C (calcium voltage-gated channel subunit alpha1 C)
- SCN4B (sodium voltage-gated channel beta subunit 4)
- TRPM4 (transient receptor potential cation channel subfamily M member 4)
- GJC1 (gap junction protein gamma 1)
- GJD3 (gap junction protein delta 3)
- CACNB2 (calcium voltage-gated channel auxiliary subunit beta 2)

GO term: AV node cell to bundle of His cell communication
The process that mediates interactions between an AV node cell and its surroundings that contributes to the process of the AV node cell communicating with a bundle of His cell in cardiac conduction. Encompasses interactions such as signaling or attachment between one cell and another cell, between a cell and an extracellular matrix, or between a cell and any other aspect of its environment.
Identifier: GO:0086067
Synonyms: atrioventricular node cell to bundle of His cell communication
Parent terms: is a cell communication involved in cardiac conduction
Child terms with annotated genes: AV node cell to bundle of His cell signaling (7); AV node cell to bundle of His cell communication by electrical coupling (3); AV node cell-bundle of His cell adhesion involved in cell communication (1)
